Kinase: CSNK2A1 (casein kinase 2 alpha 1)
Species: Homo sapiens
Database: KEA3, Cheng.PPI library
Content: binding partners compiled by Cheng and colleagues

Interacting proteins (370):
THRAP3, H2AX, ARL6IP4, RIOK2, HNRNPL, RELA, SUPT5H, RRP9, PTPN1, VTN, DDX24, HSPB8, SRRM2, GPN1, SUMO1, SND1, NMT1, HDAC8, CDK1, GABRR2, PCGF5, TH, RNF7, LGALS3, PDCD4,
MLLT1, ATF1, RANGAP1, NKX2-5, TSPY1, MFAP1, GPI, OGT, MSH6, FNBP4, PGR, USP24, MGMT, ZC3H13, PDIA6, CPSF7, SAP30BP, KIF5C, SF3A1, SERBP1, PNN, ERH, SRRM1, HIRIP3, PSIP1,
HSP90B1, UBE2R2, KRI1, HSP90AA1, MAZ, ZRANB2, PAFAH1B1, SSRP1, NFKBIA, KPNA4, BMI1, EIF4EBP1, CALM1, FGF2, TMPO, MAX, PSMA3, SRF, HDAC3, FLG, RPS6KB1, SAT1, RBMX, HSPA4, ATF2,
SURF6, GTF2F1, GTF2A1L, KIF1C, CDKN1A, FTSJ3, NCF1, HDAC1, NUP98, HDAC2, CFDP1, OSBP, DDX17, RGS19, DEK, ATP2B1, PDAP1, CDK11A, EIF2S1, CXCL8, MYCN, NOLC1, WDR44, RPL5, PAK1,
CHEK1, DDIT3, CIRBP, PSMA4, BRCA1, STX1A, SRSF10, FIBP, SUPT6H, PRKDC, ARMCX3, TCF4, LTV1, YWHAQ, HSPH1, RPL6, SRSF11, SFN, SNRNP70, SQSTM1, GABRR1, CREM, THOC5, TP53, GMFB,
MRPL38, CLNS1A, CPSF6, SSB, SET, LARP7, SRY, F11R, PLEKHO1, PPP1R2, MRPL4, CCDC6, MCRS1, EEF1D, BID, NOL3, HSP90AB1, PIN4, SMARCC2, LARP1, FOS, DVL1, CAV1, TAF1D, TOP1,
MAPK14, IGFBP3, CUX2, CD5, GAP43, ISG15, EIF3J, CASQ2, YBX1, LSM14A, PTEN, PRPF40A, NAP1L4, KANK2, AIRIM, XKRYP7, MYF5, SNCA, PML, BMS1, GYS1, RAB3GAP2, HNRNPA2B1, CANX, ZHX1,
CTDP1, ZFC3H1, SPP1, HSF1, DHX16, EXOSC9, EIF2B5, GTF2A1, COPS2, VHL, HMOX2, ACAT2, SLC4A1AP, SLC18A2, APEX1, SIN3A, KLF1, SRRT, RPS3, COPS7A, AKAP8, SRC, MDC1, RBM10, CHUK,
LIG1, CREBBP, RPLP1, EIF4B, PSEN2, SFPQ, MS4A1, IWS1, CNOT12, HDLBP, RBM33, DDX54, FXR1, BCLAF1, UBTF, NMD3, EIF3H, MAF1, TNP1, RPS18, TAF1, ITCH, BRF1, NCAPD2, PPAN,
PCGF3, RNF2, IRF2, ARNT, HTATSF1, HMGA1, SP1, F5, HMGA2, WEE1, EIF5, MTDH, ATP5F1A, PURB, MCM2, VAMP4, ACACA, WAS, FKBP3, RPL13, SUDS3, ZC3H8, PPBP, CSN2, FGF1,
ARRB2, CBX4, ZC3H15, CLASP2, CASP2, EGR1, SPTBN1, CTNNB1, SF3B1, RSL1D1, RPRD2, PRPF38A, HIF1A, WDR55, EIF2S2, PRNP, RRAD, FKBP4, SRSF2, RBM17, EIF5B, YAF2, ALKBH5, PIN1, CDH1,
HDAC7, RRP1B, SF3B2, RSF1, TMOD3, TOP2A, STMN1, SPATS2L, RNPS1, YWHAB, NOP56, HCLS1, RRP12, AQP4, UBAC1, SAFB, IGF2R, SREK1, ABCA1, SHOX, CD2BP2, CSN1S1, CLTB, GGA1, PPP1R1B,
DKC1, PRKACB, DHX38, RYBP, PRCC, DVL2, AIP, ELAVL1, UTP14A, XRCC4, PPP1R8, DVL3, HES6, XRN2, ANP32B, IFI16, NXF1, NOP58, MAK16, SPIB, C1R, HDAC5, MCM3, ASIC3, IL16,
IRS1, NAF1, EIF3F, L1CAM, XRCC1, LRRC59, FIP1L1, PACS1, VDR, PIAS1, DDX3X, MEF2C, CSNK2B, CHD3, RPLP0, PTPA, FAF1, EEF1B2, HOXB7, ACIN1, ARR3, HNRNPC, MME, MYB, CDC37,
LEO1, SUB1, MPHOSPH10, GMNN, WDR48, APC, BDP1, NUCLEOLIN, CHD4, UTP18, SIRT1, SCNN1A, MYC, PTPRC, INF2, SLIRP, ARRB1, CDC25B, NPM1, XK
